# positive regulation of DNA metabolic process (GO:0051054)

Organism: Rattus norvegicus
Source: miEAA, GO Annotations indirect mature

microRNAs (2):
rno-miR-320-3p, rno-miR-378a-3p
